PIRIBEDIL
Homo sapiens, DGIdb

Targets (12):
- DRD2 (dopamine receptor D2): agonist; GuideToPharmacology
- CYP2D6 (cytochrome P450 family 2 subfamily D member 6 (gene/pseudogene)): DTC
- HTR1A (5-hydroxytryptamine receptor 1A): agonist; GuideToPharmacology
- CYP1A2 (cytochrome P450 family 1 subfamily A member 2): DTC
- ADRA2A (adrenoceptor alpha 2A): inhibitor; GuideToPharmacology
- CYP2C19 (cytochrome P450 family 2 subfamily C member 19): DTC
- HTR2B (5-hydroxytryptamine receptor 2B): inhibitor; GuideToPharmacology
- DRD3 (dopamine receptor D3): agonist; GuideToPharmacology
- DRD4 (dopamine receptor D4): inhibitor; GuideToPharmacology
- ADRA2C (adrenoceptor alpha 2C): inhibitor; GuideToPharmacology
- ADRA1A (adrenoceptor alpha 1A): inhibitor; GuideToPharmacology
- CYP3A4 (cytochrome P450 family 3 subfamily A member 4): DTC
